# regulation of acetyl-CoA biosynthetic process from pyruvate (GO:0010510)

Organism: Mus musculus
Source: miEAA, GO Annotations indirect mature

microRNAs (15):
mmu-miR-758-3p, mmu-miR-3099-3p, mmu-miR-375-3p, mmu-miR-5125, mmu-miR-3110-5p, mmu-miR-3085-3p, mmu-miR-874-3p, mmu-miR-1198-5p, mmu-miR-3064-5p, mmu-miR-28a-5p, mmu-miR-129-2-3p, mmu-miR-1896, mmu-miR-681, mmu-miR-124-3p, mmu-miR-129-1-3p
